GO term: meiosis I cell cycle process
Species: Schizosaccharomyces pombe
Database: Gene Ontology annotations
Description: A process that contributes to the first meiotic division. The first meiotic division is the reductive division resulting in the separation of homologous chromosome pairs.
Identifier: GO:0061982
Synonyms: first meiotic cell division
Parent terms: is a meiotic cell cycle process
Child terms with annotated genes: meiotic DNA recombinase assembly (3); meiotic strand invasion (6); meiotic mismatch repair (2); resolution of meiotic recombination intermediates (9); meiotic strand displacement (1); meiotic gene conversion (2); meiosis I (115); meiotic DNA double-strand break formation (12); metaphase/anaphase transition of meiosis I (2)
Aspect: biological process
Evidence codes: IEA electronic annotation

Genes annotated directly: involved in, IEA (5):
rad55, rad57, rad16, eme1, mlh1

Further genes annotated to more specific terms (116):
cdc2, mph1, top2, rad54, rec6, ctp1, spc34, kms1, num1, nbs1, mug20, swi5, ndc80, bqt2, hhp1, ask1, hop1, spc19, rec10, rec12, mhf1, mis13, sfr1, meu32, meu13,
dad1, arp1, rik1, pli1, myo1, spc7, mes1, ark1, bqt4, tel1, pcr1, mde2, dhc1, mek1, dad3, plo1, par1, raf1, fml1, ase1, bqt3, mal3, dic1, jnm1, rad21,
dad5, rad50, rlp1, nnf1, mre11, spc24, mus81, csi1, rem1, mcp6, spc25, dmc1, sgo1, crs1, mis12, arp10, sad1, atf1, sos7, moa1, wpl1, rdh54, psm3, fbh1, rec8,
nuf2, mcp7, nse1, hhp2, duo1, ssm4, paa1, slp1, rdl1, hta2, dli1, rec27, dlc2, rec7, rec24, dad4, dad2, bub1, pms1, exo1, dlc1, dbl2, ppa2, rap1, rec11,
bqt1, rec15, dam1, hta1, mhf2, skp1, spo5, swi6, ccq1, sgo2, rec25, msh3, mto1, mug5, rad51, taz1
